# Ea nucleus

Organism: Caenorhabditis elegans
Source: Alliance of Genome Resources curated wild-type expression

nucleus of pedigree Ea

Genes expressed here (1):
- lin-12 (lin-12/Notch intracellular domain): (embryo Ce, in situ reporter) PMID:22901814

Identifier: WBbt:0001976
Parent terms: is a continuant; is a nucleus; is a Nucleus; part of Ea
